microRNA set: PRAMEF15
Species: Homo sapiens
Database: miEAA, miRTarBase mature

microRNAs (14):
- hsa-miR-181c-5p
- hsa-miR-4262
- hsa-miR-10b-3p
- hsa-miR-181b-5p
- hsa-miR-892c-5p
- hsa-miR-5100
- hsa-miR-1250-3p
- hsa-miR-5684
- hsa-miR-4305
- hsa-miR-6777-3p
- hsa-miR-3942-3p
- hsa-miR-181d-5p
- hsa-miR-181a-5p
- hsa-miR-517-5p
